# carboxylic ester hydrolase activity

Organism: Schizosaccharomyces pombe
Source: Gene Ontology annotations
Aspect: molecular function
Evidence codes: IBA biological aspect of ancestor; ISM sequence model

Catalysis of the hydrolysis of a carboxylic ester bond.

Genes annotated directly (2):
- SPOM_SPAC22H12.03 (hydrolase): enables, IBA
- SPOM_SPCC417.12 (carboxylesterase, type B family protein): enables, ISM

Further genes annotated to more specific terms (37):
- ala1 (alanine--tRNA (Ala) ligase Ala1)
- atg15 (autophagy-associated lipase Atg15)
- ayr1 (1-acyldihydroxyacetone phosphate reductase)
- cld1 (cardiolipin-specific phospholipase Cld1)
- dfr1 (dihydrofolate reductase/ lysophospholipase fusion protein Dfr1)
- dph7 (WD repeat-containing protein)
- dtd1 (D-Tyr-tRNA deacylase)
- irs1 (isoleucine--tRNA(Ile) ligase Irs1)
- ism1 (isoleucine--tRNA (Ile) ligase)
- lrs1 (leucine--tRNA (Leu) ligase Lrs1)
- mgl1 (serine hydrolase)
- nte1 (lysophospholipase)
- pgl1 (6-phosphogluconolactonase)
- plb1 (lysophospholipase 1)
- plb2 (phospholipase)
- plb3 (lysophospholipase Plb3)
- plb4 (phospholipase)
- plb5 (phospholipase Plb5)
- plg7 (1-alkyl-2-acetylglycerophosphocholine esterase)
- prs1 (proline--tRNA (Pro) ligase Prs1)
- pth1 (peptidyl-tRNA hydrolase Pth1)
- pth2 (aminoacyl-tRNA hydrolase)
- pth3 (peptide release factor)
- pth4 (translation release factor)
- ptl1 (triacylglycerol lipase Ptl1)
- ptl2 (triacylglycerol lipase)
- ptl3 (triacylglycerol lipase)
- SPOM_SPAC4G8.09 (leucine--tRNA (Leu) ligase)
- SPOM_SPAC57A10.08C (carboxylic ester hydrolase)
- SPOM_SPBC1348.10C (phospholipase)
- SPOM_SPBC14C8.15 (triglyceride lipase-cholesterol esterase)
- SPOM_SPBC16A3.12C (triglyceride lipase-cholesterol esterase)
- SPOM_SPBP4H10.17C (carboxyl methyl esterase)
- SPOM_SPBPJ4664.05 (uncharacterized protein)
- SPOM_SPCC1672.09 (triglyceride lipase-cholesterol esterase)
- vrs1 (valine--tRNA (Val) ligase Vrs1/Vas1)
- vrs2 (valine--tRNA (Val) ligase Vrs2/Vas2)

Identifier: GO:0052689
Parent terms: is a hydrolase activity, acting on ester bonds
Child terms with annotated genes: aminoacyl-tRNA deacylase activity (9); 1-alkyl-2-acetylglycerophosphocholine esterase activity (1); peptidyl-tRNA hydrolase activity (4); A2-type glycerophospholipase activity (7); sterol ester esterase activity (3); triacylglycerol lipase activity (6); 6-phosphogluconolactonase activity (1); monoacylglycerol lipase activity (1); protein methylesterase activity (1); diphthine methylesterase activity (1); FAHFA hydrolase activity (1); A1-type glycerophospholipase activity (9)
